IRS-mediated Signaling R-HSA-112399
Homo sapiens, Enrichr library Reactome 2022

Set type: genes taking part in a curated pathway
Resource: https://reactome.org/download-data

Genes (47):
AKT2, FGF1, FGF10, FGF13, FGF16, FGF17, FGF18, FGF19, FGF20, FGF22, FGF23, FGF3, FGF4, FGF5, FGF6, FGF7, FGF8, FGF9, FGFR1, FGFR2, FGFR3, FGFR4, FLT3, FLT3LG, FRS2,
GAB2, GRB2, HRAS, IRS1, IRS2, KL, KLB, NRAS, PDE3B, PDPK1, PIGU, PIK3C3, PIK3CA, PIK3CB, PIK3R1, PIK3R2, PIK3R4, PTPN11, SOS1, THEM4, TLR9, TRIB3
